focal adhesion
Homo sapiens, Harmonizome dataset COMPARTMENTS Experimental Protein Localization Evidence Scores

Small region on the surface of a cell that anchors the cell to the extracellular matrix and that forms a point of termination of actin filaments. (Gene Ontology, GO_0005925)

Set type: cellular component
Association: protein-cellular component associations by integrating evidence from experimental studies
Measurement: association by data aggregation

Genes (89):
- TRPC7 (transient receptor potential cation channel subfamily C member 7)
- FHL2 (four and a half LIM domains 2)
- ENAH (ENAH actin regulator)
- PDLIM7 (PDZ and LIM domain 7)
- PXN (paxillin)
- LRCH4 (leucine rich repeats and calponin homology domain containing 4)
- PLEC (plectin)
- HENMT1 (HEN methyltransferase 1)
- TUT7 (terminal uridylyl transferase 7)
- REXO2 (RNA exonuclease 2)
- CDH1 (cadherin 1)
- ZNF185 (zinc finger protein 185 with LIM domain)
- N4BP2 (NEDD4 binding protein 2)
- PRICKLE1 (prickle planar cell polarity protein 1)
- PPFIA1 (PPFI scaffold protein A1)
- TNC (tenascin C)
- SIKE1 (suppressor of IKBKE 1)
- PDLIM5 (PDZ and LIM domain 5)
- PNMA1 (PNMA family member 1)
- LIMA1 (LIM domain and actin binding 1)
- EBAG9 (estrogen receptor binding site associated antigen 9)
- LASP1 (LIM and SH3 protein 1)
- LUC7L3 (LUC7 like 3 pre-mRNA splicing factor)
- GCLM (glutamate-cysteine ligase modifier subunit)
- ARAP2 (ArfGAP with RhoGAP domain, ankyrin repeat and PH domain 2)
- GPBP1L1 (GC-rich promoter binding protein 1 like 1)
- FCMR (Fc mu receptor)
- VASP (vasodilator stimulated phosphoprotein)
- USP40 (ubiquitin specific peptidase 40)
- MYO5A (myosin VA)
- MYH6 (myosin heavy chain 6)
- MYH7 (myosin heavy chain 7)
- IGFLR1 (IGF like family receptor 1)
- AATF (apoptosis antagonizing transcription factor)
- HSH2D (hematopoietic SH2 domain containing)
- ZYX (zyxin)
- BCAR1 (BCAR1 scaffold protein, Cas family member)
- EIF2B2 (eukaryotic translation initiation factor 2B subunit beta)
- TIMCC (TIM double twin CX3C motif chaperone)
- RAET1E (retinoic acid early transcript 1E)
- ILK (integrin linked kinase)
- NAV1 (neuron navigator 1)
- COP1 (COP1 E3 ubiquitin ligase)
- RASAL2 (RAS protein activator like 2)
- PARVA (parvin alpha)
- SENP1 (SUMO specific peptidase 1)
- ITGAV (integrin subunit alpha V)
- CNTD1 (cyclin N-terminal domain containing 1)
- TEKT2 (tektin 2)
- C2CD4B (C2 calcium dependent domain containing 4B)
- SNX32 (sorting nexin 32)
- PLAAT1 (phospholipase A and acyltransferase 1)
- TADA1 (transcriptional adaptor 1)
- AJM1 (apical junction component 1 homolog)
- NUP214 (nucleoporin 214)
- ABCB1 (ATP binding cassette subfamily B member 1)
- SLC4A7 (solute carrier family 4 member 7)
- ARL2 (ARF like GTPase 2)
- GPATCH2 (G-patch domain containing 2)
- SORBS1 (sorbin and SH3 domain containing 1)
- SORBS3 (sorbin and SH3 domain containing 3)
- EXD3 (exonuclease 3'-5' domain containing 3)
- FCHSD2 (FCH and double SH3 domains 2)
- FERMT2 (FERM domain containing kindlin 2)
- LRRC7 (leucine rich repeat containing 7)
- SMIM11 (small integral membrane protein 11)
- FAM222A (family with sequence similarity 222 member A)
- GLRX3 (glutaredoxin 3)
- AHDC1 (AT-hook DNA binding motif containing 1)
- TLN2 (talin 2)
- TLN1 (talin 1)
- SDC1 (syndecan 1)
- CORO2B (coronin 2B)
- ERC1 (ELKS/RAB6-interacting/CAST family member 1)
- MISP (mitotic spindle positioning)
- LMLN (leishmanolysin like peptidase)
- KIF22 (kinesin family member 22)
- GIT1 (GIT ArfGAP 1)
- LPP (LIM domain containing preferred translocation partner in lipoma)
- TAS2R42 (taste 2 receptor member 42)
- METTL27 (methyltransferase like 27)
- MRPL44 (mitochondrial ribosomal protein L44)
- TRIP6 (thyroid hormone receptor interactor 6)
- LIG4 (DNA ligase 4)
- TMEM53 (transmembrane protein 53)
- CARD6 (caspase recruitment domain family member 6)
- UBOX5 (U-box domain containing 5)
- FAF1 (Fas associated factor 1)
- RTN4R (reticulon 4 receptor)
